# uroporphyrinogen III biosynthetic process

Organism: Homo sapiens
Source: Gene Ontology annotations
Aspect: biological process
Evidence codes: IBA biological aspect of ancestor; IDA direct assay; IEA electronic annotation

The chemical reactions and pathways resulting in the formation of uroporphyrinogen III.

Genes annotated directly (1):
- UROS (uroporphyrinogen III synthase): involved in, IDA PMID:18004775; IDA PMID:3174619; IDA PMID:3805019; IBA; 1 more

Further genes annotated to more specific terms (1):
SUCLA2

Identifier: GO:0006780
Synonyms: uroporphyrinogen III anabolism; uroporphyrinogen III biosynthesis; uroporphyrinogen III formation; uroporphyrinogen III synthesis
Parent terms: is a porphyrin-containing compound biosynthetic process; is a carboxylic acid biosynthetic process; is a uroporphyrinogen III metabolic process
Child terms with annotated genes: succinyl-CoA pathway (1)
